NHLH1 human tf ARCHS4 coexpression
Homo sapiens, Enrichr library ARCHS4 TFs Coexp

Set type: genes whose expression correlates most with the named gene across public RNA-seq samples
Resource: http://amp.pharm.mssm.edu/archs4

Genes (299):
SBK1, RTF1, RPL36AP39, ROBO3, SHF, DDAH2, INSM1, CACNA1H, COPS9, BASP1, RSPO3, GNG8, TMEM163, NDUFA7, DLGAP4, MAP4K4, RP5-878I13.1, PRKCG, ATP6V1G2, AGPAT4, PRRG3, CBFA2T2, ZFHX2, TUBB2B, TSPAN11,
FNDC5, CCDC88A, GDAP1L1, EFS, SSBP3, EBF3, NACAD, ZFTA, SRGAP3, NFASC, ZBTB46, GNG3, POU3F2, APBA2, GPM6A, FANCB, GPR153, FAM161B, SORCS2, GAL3ST4, NEUROG1, SYT11, SAT2, SRRM4, AHDC1,
ADGRG1, POU3F3, PAX7, DACH1, SPINK9, KLC1, CELF3, CACNB3, EYA2, UBE2R2, H3-3A, GREB1L, DCAF13P2, NEFMP1, ELAVL3, CH17-164J11.1, GTF2IP1, GRM2, SMPD3, SCRT1, SLIT1, CHRNA3, H2AZ2, TPBGL, RPS15AP11,
GMCL2, RCOR2, CUTA, RND2, DRD2, PAGR1, RP11-53I6.1, IGFBPL1, ISLR2, FSCN1, NNAT, SEPTIN7P3, DPYSL3, UBE2E3, TUBA1A, KLHL35, FIMP1, ST18, ATCAY, NDUFB8, DISP2, RP11-296O14.1, DPYSL5, EOMES, CHRNE,
INA, CECR2, TMEM169, BTBD17, LHX2, NPIPA3, TAGLN3, EPHB2, DMRTA2, TBR1, NKAIN1, NCAN, CTD-2574D22.6, IGDCC3, GAREM2, IPO5P1, CSNK1E, AFAP1, EBF1, SARM1, PSMC1P5, RP13-15M17.1, LHX9, NICOL1, KDM4B,
CHD7, ZNF608, TENM4, SSTR2, RP11-613F22.6, ZNF618, CTXN1, NPM1P40, LHX5, AUTS2, SHC2, ONECUT2, RPS15AP38, RP11-283C24.2, TBC1D16, KHDRBS3, CH17-5A7.1, FEZF1, DRAXIN, TCAF1, GNAZ, CNTN2, MEX3A, CELF5, ELAVL4,
DBNDD1, GDPD1, NKX6-2, RPL17P25, RAB15, ZNF775, KALRN, NOVA2, CAMKV, VPS37D, RGMB, SERF1B, IRGQ, SINHCAFP3, MDGA1, CRABP1, BRSK2, STMN3, RUSC1, GJD2, PRDX2, PPP1R1A, IGSF21, UNCX, APC2,
CRMP1, KLHDC8B, KIF5C, LEMD1, FJX1, DPYSL4, AC009362.2, ARK2C, CELSR3, PHF21B, KIRREL2, DUSP8, MINDY2, CPNE9, FAM78B, NAV1, COX7C, CHD4, PHF14, RHBDL3, SCHIP1, MIDN, SNRPGP5, MARCKSL1, RTN4RL2,
MAP6, MYT1, TTC9B, DISP3, ANKRD13B, LENG9, RPL26P30, INSM2, ELAVL2, GDI1, GPC2, TMEM200B, FAM89B, CABP7, GDF11, LHX1, AC007365.4, NEFM, CHRNA4, ZNF302, CAMK2N2, NPB, H3P6, UCHL1, MAP2,
SMARCA4, ARID4B, FAXC, CARMIL3, MICAL1, CRH, ARID3B, CNIH2, RAB26, SHISA6, ZNF48, NKAIN4, MPP3, MMP23B, EBF2, MDK, STMN2, FAM171A1, STMN4, SNN, DYNLT4, WFIKKN1, REM2, MATCAP1, RPS20P21,
SLC2A11, CFAP298, PCDHB6, TMEM121B, OLIG3, RP11-325O24.5, TUBB3, TAC3, BCL7A, HNRNPA1P40, CDKN1C, CCER2, ASIC1, GREM2, PALM, CNTFR, FIGNL2, XKR7, RPS16P9, DLL3, FAM110A, AKT3, TP53I11, ANKS1B, DCC,
HES6, CHST8, CADPS, H3P12, TCP10L, NHLH2, LRRC55, KLHDC8A, TSPAN18, MAP1B, B3GAT1, SOX11, KIF19, PCBP4, RP11-144C15.2, THBS3, TMEM198, SERP2, SLC35G5, AC007881.4, GRIN2D, CTD-3066C23.1, LINGO1, RP11-397E7.1
